Organism: Homo sapiens
Source: Enrichr library DSigDB
Set type: genes related to a drug: targets, kinase assay hits, perturbation signatures and literature links
Resource: http://tanlab.ucdenver.edu/DSigDB/DSigDBv1.0/

Genes (13):
ABCB1, ADORA3, AR, CYP19A1, GMNN, KCNH2, MPHOSPH8, OPRM1, PPARD, RGS4, SLC6A3, SLC6A4, TDP1

Gene list: GBR 12909 dihydrochloride TTD 00008176
